# Sertoli cell differentiation

Organism: Sus scrofa
Source: Gene Ontology annotations
Aspect: biological process
Evidence codes: ISS sequence or structural similarity

The process in which a relatively unspecialized cell acquires specialized structural and/or functional features of a Sertoli cell. A Sertoli cell is a supporting cell projecting inward from the basement membrane of seminiferous tubules.

Genes annotated directly (2):
- DMRT1 (doublesex and mab-3 related transcription factor 1): involved in, ISS
- SOX9 (SRY-box transcription factor 9): involved in, ISS

Further genes annotated to more specific terms (1):
RARA

Identifier: GO:0060008
Parent terms: is a developmental process involved in reproduction; is a epithelial cell differentiation; part of male gonad development
Child terms with annotated genes: Sertoli cell fate commitment (1)
